GO term: transmembrane transporter activity
Species: Candida parapsilosis CDC317
Database: Gene Ontology annotations
Description: Enables the transfer of a substance, usually a specific substance or a group of related substances, from one side of a membrane to the other.
Identifier: GO:0022857
Parent terms: is a transporter activity
Child terms with annotated genes: monoatomic ion transmembrane transporter activity (73); molybdate ion transmembrane transporter activity (1); amino acid transmembrane transporter activity (4); urea transmembrane transporter activity (4); organophosphate ester transmembrane transporter activity (4); nucleobase-containing compound transmembrane transporter activity (4); passive transmembrane transporter activity (11); active transmembrane transporter activity (64); oligopeptide transmembrane transporter activity (12); xenobiotic transmembrane transporter activity (9); carboxylic acid transmembrane transporter activity (10); vitamin transmembrane transporter activity (1); azole transmembrane transporter activity (2); carbohydrate derivative transmembrane transporter activity (3); sulfur compound transmembrane transporter activity (3)
Aspect: molecular function
Evidence codes: IEA electronic annotation

Genes annotated directly: enables, IEA (156):
CPAR2_209700, CPAR2_108370, CPAR2_400160, CPAR2_207270, CPAR2_801660, CPAR2_212370, CPAR2_403640, CPAR2_108860, CPAR2_808410, CPAR2_301470, CPAR2_213240, HGT5, CPAR2_200970, CPAR2_201900, CPAR2_804630, CPAR2_103530, CPAR2_301480, ITR1, CPAR2_700990, CPAR2_801500, CPAR2_802710, GIT1, CPAR2_700120, CPAR2_700010, FCY23,
CPAR2_702940, CPAR2_207260, CPAR2_109920, CPAR2_212360, CPAR2_407570, TPO3, CPAR2_100490, CPAR2_401580, MUP1, CPAR2_407080, CPAR2_203870, NAG4, MDR1, HGT17, CPAR2_300740, PTR2, CPAR2_108340, CPAR2_300590, CPAR2_210750, CPAR2_208160, CPAR2_802720, CPAR2_203150, CPAR2_807810, CPAR2_212350, CPAR2_102100,
CPAR2_407240, CPAR2_212860, HGT4, CPAR2_208190, CPAR2_803020, CPAR2_300730, CPAR2_209690, CPAR2_701650, CPAR2_802890, CPAR2_300760, CPAR2_200220, HGT18, DUR3, CPAR2_804430, CPAR2_301640, CPAR2_108220, CPAR2_102760, FCY21, CPAR2_209010, CPAR2_702960, CPAR2_407300, CPAR2_808330, CPAR2_801110, CPAR2_800280, CPAR2_502820,
CPAR2_801480, XUT1, CPAR2_702950, CPAR2_108350, CPAR2_602360, CPAR2_802070, CPAR2_210150, CPAR2_209680, CPAR2_108360, CPAR2_804280, CPAR2_203890, CPAR2_808390, CPAR2_801490, SEO1, CPAR2_203280, QDR1, HGT3, CPAR2_101830, CPAR2_108880, CPAR2_400230, DUR4, CPAR2_402040, HGT10, CPAR2_107230, CPAR2_203500,
CPAR2_300750, CPAR2_300770, CPAR2_403220, HNM1, CPAR2_208110, SGE1, CPAR2_212230, CPAR2_702970, CPAR2_702920, CPAR2_802240, CPAR2_207540, CPAR2_100330, CPAR2_212440, TIM23, CPAR2_402050, GPT1, TPO5, CPAR2_407560, TPO4, CPAR2_213230, CPAR2_601960, CPAR2_803030, CPAR2_802690, TNA1, CPAR2_300680,
CPAR2_400100, CPAR2_703800, CPAR2_407310, CPAR2_301750, CPAR2_808400, CPAR2_208760, CPAR2_804410, CPAR2_804220, CPAR2_504220, CPAR2_300670, CPAR2_109690, CPAR2_407290, CPAR2_109050, QDR3, CPAR2_108070, MDR1B, CPAR2_600460, CPAR2_703450, CPAR2_100280, CPAR2_403890, CPAR2_108210, CPAR2_207250, CPAR2_201440, CPAR2_212850, CPAR2_203510,
CPAR2_400790, CPAR2_103130, CPAR2_407250, HGT13, CPAR2_802700, HGT19

Further genes annotated to more specific terms (133):
- ADP1 (putative ATP-dependent permease)
- AGP3 (Agp3p)
- ALI1 (Ali1p)
- ALR1 (Mg(2+) transporter)
- AQY1 (Aqy1p)
- ATM1 (ATP-binding cassette Fe/S cluster precursor transporter)
- ATP18 (F1F0 ATP synthase subunit i)
- ATP20 (F1F0 ATP synthase subunit g)
- ATP4 (F1F0 ATP synthase subunit 4)
- atp6 (ATP synthase subunit 6)
- ATP7 (F1F0 ATP synthase subunit d)
- atp8 (ATP synthase subunit 8)
- atp9 (ATP synthase subunit 9)
- AVT4 (Avt4p)
- CapafMp11 (NADH dehydrogenase subunit 6)
- CCH1 (Cch1p)
- CDR1
- CDR1B
- CDR3 (Cdr3p)
- CNH1 (Cnh1p)
- CNT (Cntp)
- cox1 (cytochrome oxidase subunit 1;hypothetical protein)
- cox2 (cytochrome oxidase subunit 2)
- cox3 (cytochrome oxidase subunit 3)
- CPAR2_101870 (magnesium transporter CorA family protein)
- CPAR2_103160 (uncharacterized protein)
- CPAR2_103860 (DNA-binding ATPase)
- CPAR2_108090 (uncharacterized protein)
- CPAR2_110160 (uncharacterized protein)
- CPAR2_200150 (uncharacterized protein)
- CPAR2_200240 (uncharacterized protein)
- CPAR2_200690 (uncharacterized protein)
- CPAR2_202660 (H(+)-transporting V0 sector ATPase subunit c'')
- CPAR2_203490 (divalent metal ion transporter)
- CPAR2_204940 (uncharacterized protein)
- CPAR2_205440 (uncharacterized protein)
- CPAR2_205610 (ATP-binding cassette bilirubin transporter)
- CPAR2_206320 (putative acid anhydride hydrolase)
- CPAR2_207430 (uncharacterized protein)
- CPAR2_208050 (uncharacterized protein)
- CPAR2_209670 (uncharacterized protein)
- CPAR2_210500 (uncharacterized protein)
- CPAR2_212080 (Zn(2+) transporter)
- CPAR2_212100 (Zn(2+) transporter)
- CPAR2_212610 (H(+)-transporting V0 sector ATPase subunit e)
- CPAR2_213250 (uncharacterized protein)
- CPAR2_402770 (F1F0 ATP synthase subunit e)
- CPAR2_402960 (uncharacterized protein)
- CPAR2_405280 (pleiotropic drug resistance family ABC transporter)
- CPAR2_407780 (uncharacterized protein)
- CPAR2_500760 (uncharacterized protein)
- CPAR2_501340 (metal cation transporter)
- CPAR2_503090 (Mn(2+) transporter)
- CPAR2_503260 (uncharacterized protein)
- CPAR2_503660 (uncharacterized protein)
- CPAR2_600020 (uncharacterized protein)
- CPAR2_600210 (uncharacterized protein)
- CPAR2_600730 (pleiotropic drug resistance family ABC transporter)
- CPAR2_601040 (uncharacterized protein)
- CPAR2_603800 (pleiotropic drug resistance family ABC transporter)
- CPAR2_700030 (pleiotropic drug resistance family ABC transporter)
- CPAR2_701630 (uncharacterized protein)
- CPAR2_703330 (uncharacterized protein)
- CPAR2_703390 (uncharacterized protein)
- CPAR2_800230 (uncharacterized protein)
- CPAR2_800240 (uncharacterized protein)
- CPAR2_800250 (uncharacterized protein)
- CPAR2_803500 (uncharacterized protein)
- CPAR2_803540 (uncharacterized protein)
- CPAR2_803810 (uncharacterized protein)
- CPAR2_805630 (FTR1 family protein)
- CPAR2_806710 (uncharacterized protein)
- CPAR2_806720 (uncharacterized protein)
- CPAR2_807890 (uncharacterized protein)
- CPAR2_807900 (uncharacterized protein)
- CPAR2_807910 (uncharacterized protein)
- CPAR2_808640 (uncharacterized protein)
- CRP1 (Crp1p)
- CUP5 (H(+)-transporting V0 sector ATPase subunit c)
- cytb (apocytochrome b;putative RNA maturase)
- ENA2 (Na(+)-exporting P-type ATPase)
- FESUR1 (Fesur1p)
- FLC2 (flavin adenine dinucleotide transporter)
- FTH1 (Fth1p)
- FTH2 (Fth2p)
- FTR1
- GEF2 (Gef2p)
- HAK1 (Hak1p)
- HBT1
- HBT2
- HBT3
- HBT4
- HST6 (ATP-binding cassette alpha-factor transporter)
- HUT1 (Hut1p)
- MDL1 (ATP-binding cassette permease)
- MDL2 (Mdl2p)
- MLT1 (Mlt1p)
- MNR2 (putative Mg(2+) transporter)
- MRS2 (Mrs2p)
- nad3 (NADH dehydrogenase subunit 3)
- nad4 (NADH dehydrogenase subunit 4)
- nad5 (NADH dehydrogenase subunit 5)
- NDH51 (Ndh51p)
- NHX1 (bifunctional K:H/Na:H antiporter)
- OPT1 (oligopeptide transporter)
- OPT6 (Opt6p)
- OPT7 (Opt7p)
- OPT8 (Opt8p)
- PHM7 (Phm7p)
- PHO89 (Pho89p)
- PXA1 (ATP-binding cassette long-chain fatty acid transporter)
- PXA2 (ATP-binding cassette long-chain fatty acid transporter)
- ROA1 (Roa1p)
- SLY41 (Sly41p)
- SMF12 (divalent metal ion transporter)
- SMF3 (putative divalent metal ion transporter)
- SNQ2 (ATP-binding cassette transporter)
- SPF1 (ion-transporting P-type ATPase)
- SPO75 (Spo75p)
- STV1 (Stv1p)
- SUL2 (sulfate permease)
- TRK1 (Trk1p)
- VCX1 (Vcx1p)
- VMA10 (H(+)-transporting V1 sector ATPase subunit G)
- VMA11 (H(+)-transporting V0 sector ATPase subunit c')
- VMA13 (H(+)-transporting V1 sector ATPase subunit H)
- VMA4 (H(+)-transporting V1 sector ATPase subunit E)
- VMA5 (H(+)-transporting V1 sector ATPase subunit C)
- VMA7 (H(+)-transporting V1 sector ATPase subunit F)
- YCF1 (ATP-binding cassette glutathione S-conjugate transporter)
- YOR1 (ATP-binding cassette transporter)
- ZRT1 (Zrt1p)
- ZRT2 (low-affinity Zn(2+) transporter)
